# TG(20:2n6/20:5(5Z,8Z,11Z,14Z,17Z)/20:4(8Z,11Z,14Z,17Z))

Organism: Homo sapiens
Source: Harmonizome dataset HMDB Metabolites of Enzymes
Set type: metabolite
Association: protein-metabolite associations by manual literature curation
Measurement: association by literature curation

Genes (34):
- APOA1 (apolipoprotein A1)
- APOA4 (apolipoprotein A4)
- APOA5 (apolipoprotein A5)
- APOB (apolipoprotein B)
- APOC3 (apolipoprotein C3)
- APOE (apolipoprotein E)
- CD36 (CD36 molecule (CD36 blood group))
- CEL (carboxyl ester lipase)
- CES1 (carboxylesterase 1)
- CETP (cholesteryl ester transfer protein)
- CPT1A (carnitine palmitoyltransferase 1A)
- CPT1B (carnitine palmitoyltransferase 1B)
- CPT2 (carnitine palmitoyltransferase 2)
- DGAT1 (diacylglycerol O-acyltransferase 1)
- DGAT2 (diacylglycerol O-acyltransferase 2)
- LIPA (lipase A, lysosomal acid type)
- LIPC (lipase C, hepatic type)
- LIPE (lipase E, hormone sensitive type)
- LIPF (lipase F, gastric type)
- LIPG (lipase G, endothelial type)
- LPL (lipoprotein lipase)
- MGLL (monoglyceride lipase)
- MOGAT1 (monoacylglycerol O-acyltransferase 1)
- MOGAT2 (monoacylglycerol O-acyltransferase 2)
- MOGAT3 (monoacylglycerol O-acyltransferase 3)
- MTTP (microsomal triglyceride transfer protein)
- P4HB (prolyl 4-hydroxylase subunit beta)
- PLB1 (phospholipase B1)
- PNLIP (pancreatic lipase)
- PNLIPRP1 (pancreatic lipase related protein 1)
- PNLIPRP2 (pancreatic lipase related protein 2 (gene/pseudogene))
- PNPLA3 (patatin like domain 3, 1-acylglycerol-3-phosphate O-acyltransferase)
- PNPLA4 (patatin like domain 4, phospholipase and triacylglycerol lipase)
- SLC27A1 (solute carrier family 27 member 1)

Link: http://www.hmdb.ca/metabolites/HMDB53610
